odontogenesis (GO:0042476)
Homo sapiens, miEAA, GO Annotations indirect mature

microRNAs (337):
hsa-miR-548h-3p, hsa-miR-335-5p, hsa-miR-4455, hsa-miR-3916, hsa-miR-378i, hsa-miR-330-5p, hsa-miR-203b-3p, hsa-miR-6860, hsa-miR-6512-3p, hsa-miR-5685, hsa-miR-548am-5p, hsa-miR-4793-3p, hsa-miR-555, hsa-miR-484, hsa-miR-6516-5p, hsa-miR-548z, hsa-miR-6888-3p, hsa-miR-3672, hsa-miR-378b, hsa-miR-4287, hsa-miR-451a, hsa-miR-455-3p, hsa-miR-3617-5p, hsa-miR-361-3p, hsa-miR-623,
hsa-miR-665, hsa-miR-374b-5p, hsa-miR-548aq-5p, hsa-miR-93-5p, hsa-miR-6869-5p, hsa-miR-6086, hsa-miR-1285-3p, hsa-miR-7113-3p, hsa-miR-195-5p, hsa-miR-369-3p, hsa-miR-4685-3p, hsa-miR-548a-5p, hsa-miR-208a-3p, hsa-miR-3125, hsa-miR-569, hsa-miR-374a-5p, hsa-miR-766-3p, hsa-miR-142-5p, hsa-miR-2278, hsa-miR-125b-5p, hsa-miR-6870-5p, hsa-miR-3145-3p, hsa-miR-890, hsa-miR-374a-3p, hsa-let-7g-5p,
hsa-miR-4525, hsa-let-7a-5p, hsa-miR-30c-2-3p, hsa-miR-5009-5p, hsa-miR-3929, hsa-miR-34b-5p, hsa-miR-6867-5p, hsa-miR-1262, hsa-miR-548ad-5p, hsa-miR-7106-5p, hsa-miR-199a-5p, hsa-miR-497-5p, hsa-miR-3679-3p, hsa-miR-3159, hsa-miR-6861-5p, hsa-let-7i-5p, hsa-miR-548ak, hsa-miR-153-5p, hsa-miR-495-3p, hsa-miR-4725-3p, hsa-miR-548i, hsa-miR-4659a-3p, hsa-miR-6514-3p, hsa-miR-6785-5p, hsa-miR-23a-5p,
hsa-miR-4780, hsa-miR-5590-3p, hsa-miR-4496, hsa-miR-1236-3p, hsa-miR-629-3p, hsa-miR-424-5p, hsa-miR-4665-5p, hsa-miR-8075, hsa-miR-346, hsa-miR-4539, hsa-miR-559, hsa-miR-3121-3p, hsa-miR-320a-3p, hsa-miR-4789-5p, hsa-miR-889-3p, hsa-miR-6831-5p, hsa-miR-3973, hsa-miR-8058, hsa-miR-218-5p, hsa-miR-15a-5p, hsa-miR-5698, hsa-miR-661, hsa-miR-4653-3p, hsa-miR-6501-3p, hsa-miR-125a-5p,
hsa-miR-548j-5p, hsa-miR-6780b-5p, hsa-miR-4330, hsa-miR-4789-3p, hsa-miR-4723-5p, hsa-miR-4747-5p, hsa-miR-7703, hsa-miR-6780b-3p, hsa-miR-5688, hsa-miR-6832-3p, hsa-miR-10b-5p, hsa-miR-3689c, hsa-miR-4500, hsa-miR-425-5p, hsa-miR-4522, hsa-miR-378c, hsa-miR-30c-1-3p, hsa-miR-6840-3p, hsa-miR-500a-3p, hsa-miR-6751-5p, hsa-miR-4517, hsa-miR-759, hsa-miR-31-3p, hsa-miR-6799-5p, hsa-miR-548bb-5p,
hsa-miR-3661, hsa-miR-3664-5p, hsa-miR-6893-3p, hsa-miR-6884-5p, hsa-miR-4724-5p, hsa-miR-6090, hsa-miR-548t-5p, hsa-let-7e-5p, hsa-miR-619-3p, hsa-miR-3148, hsa-miR-4753-3p, hsa-miR-7160-5p, hsa-miR-5196-5p, hsa-miR-5694, hsa-miR-4668-5p, hsa-miR-6736-5p, hsa-let-7f-5p, hsa-miR-223-5p, hsa-miR-503-5p, hsa-miR-130a-3p, hsa-miR-1-3p, hsa-miR-4533, hsa-miR-6882-3p, hsa-miR-874-3p, hsa-miR-1246,
hsa-miR-30b-3p, hsa-miR-378h, hsa-miR-2909, hsa-miR-211-5p, hsa-miR-615-3p, hsa-miR-34a-5p, hsa-miR-6510-3p, hsa-miR-4797-5p, hsa-miR-625-5p, hsa-miR-3163, hsa-miR-214-5p, hsa-miR-6776-5p, hsa-miR-4728-3p, hsa-miR-377-5p, hsa-miR-7977, hsa-miR-4446-5p, hsa-miR-5586-3p, hsa-miR-7847-3p, hsa-miR-6515-3p, hsa-miR-3187-5p, hsa-miR-3911, hsa-miR-328-3p, hsa-miR-887-5p, hsa-miR-6838-5p, hsa-miR-4469,
hsa-miR-191-5p, hsa-miR-4479, hsa-miR-548ap-5p, hsa-miR-378e, hsa-miR-6742-3p, hsa-miR-548n, hsa-miR-335-3p, hsa-miR-548y, hsa-miR-103a-3p, hsa-miR-188-5p, hsa-miR-5189-5p, hsa-miR-548w, hsa-miR-3690, hsa-miR-149-3p, hsa-miR-1277-5p, hsa-miR-190a-3p, hsa-miR-675-3p, hsa-miR-19a-3p, hsa-miR-107, hsa-miR-5692c, hsa-miR-6808-5p, hsa-miR-542-3p, hsa-miR-145-5p, hsa-miR-5010-5p, hsa-miR-6780a-5p,
hsa-miR-499a-5p, hsa-miR-29a-3p, hsa-miR-939-5p, hsa-miR-4659b-3p, hsa-miR-548ap-3p, hsa-miR-6803-5p, hsa-miR-548c-5p, hsa-miR-4781-5p, hsa-miR-204-5p, hsa-miR-148a-3p, hsa-miR-29b-3p, hsa-miR-548ar-5p, hsa-miR-19b-3p, hsa-miR-548d-5p, hsa-miR-186-5p, hsa-miR-548ae-5p, hsa-miR-510-3p, hsa-miR-6081, hsa-miR-508-5p, hsa-miR-4424, hsa-miR-548aa, hsa-miR-6867-3p, hsa-miR-3178, hsa-miR-5690, hsa-miR-19b-1-5p,
hsa-miR-208b-3p, hsa-miR-193a-3p, hsa-miR-653-5p, hsa-miR-548h-5p, hsa-miR-548b-5p, hsa-miR-340-5p, hsa-miR-582-3p, hsa-miR-1343-5p, hsa-miR-6720-5p, hsa-miR-185-5p, hsa-miR-4713-5p, hsa-miR-200a-3p, hsa-miR-4252, hsa-miR-6499-3p, hsa-miR-6866-3p, hsa-miR-3927-3p, hsa-miR-6752-5p, hsa-miR-26b-5p, hsa-miR-3120-5p, hsa-miR-27a-5p, hsa-miR-193b-3p, hsa-miR-940, hsa-miR-631, hsa-miR-4537, hsa-miR-6826-3p,
hsa-miR-4478, hsa-miR-548ac, hsa-miR-378g, hsa-miR-4486, hsa-miR-548d-3p, hsa-miR-548ay-5p, hsa-miR-1273h-5p, hsa-miR-1231, hsa-miR-548au-5p, hsa-let-7c-5p, hsa-miR-574-5p, hsa-miR-10a-5p, hsa-miR-4722-5p, hsa-miR-4701-3p, hsa-miR-378f, hsa-miR-6859-5p, hsa-miR-6875-3p, hsa-miR-375-3p, hsa-miR-410-3p, hsa-miR-548ab, hsa-miR-3689b-3p, hsa-miR-548bb-3p, hsa-miR-215-5p, hsa-miR-6883-5p, hsa-miR-15b-5p,
hsa-miR-548t-3p, hsa-miR-494-3p, hsa-miR-873-3p, hsa-miR-548as-5p, hsa-miR-4643, hsa-miR-6788-5p, hsa-miR-378a-3p, hsa-miR-485-5p, hsa-let-7b-5p, hsa-miR-942-5p, hsa-miR-548o-5p, hsa-miR-8485, hsa-miR-34a-3p, hsa-miR-98-5p, hsa-let-7d-5p, hsa-miR-4690-3p, hsa-miR-4458, hsa-miR-194-5p, hsa-miR-25-3p, hsa-miR-422a, hsa-miR-4768-3p, hsa-miR-4649-3p, hsa-miR-370-3p, hsa-miR-641, hsa-miR-760,
hsa-miR-6779-5p, hsa-miR-7109-5p, hsa-miR-4641, hsa-miR-29c-3p, hsa-miR-5197-3p, hsa-miR-200c-3p, hsa-miR-6811-3p, hsa-miR-16-5p, hsa-miR-548az-5p, hsa-miR-141-3p, hsa-miR-3065-5p, hsa-miR-877-5p, hsa-miR-4271, hsa-miR-4451, hsa-miR-6809-3p, hsa-miR-1275, hsa-miR-377-3p, hsa-miR-3689a-3p, hsa-miR-21-5p, hsa-miR-612, hsa-miR-34c-3p, hsa-miR-6864-3p, hsa-miR-5583-3p, hsa-miR-5692b, hsa-miR-148b-3p,
hsa-miR-137-3p, hsa-miR-4728-5p, hsa-miR-598-3p, hsa-miR-7111-5p, hsa-miR-5007-3p, hsa-miR-378d, hsa-miR-6893-5p, hsa-miR-192-5p, hsa-miR-6849-3p, hsa-miR-6768-5p, hsa-miR-1827, hsa-miR-23b-5p
